# androgen metabolic process

Organism: Homo sapiens
Source: Gene Ontology annotations
Aspect: biological process
Evidence codes: IBA biological aspect of ancestor; IDA direct assay; IEA electronic annotation; ISS sequence or structural similarity; TAS traceable author statement

The chemical reactions and pathways involving androgens, C19 steroid hormones that can stimulate the development of male sexual characteristics.

Genes annotated directly (14):
- AKR1C4 (aldo-keto reductase family 1 member C4): involved in, TAS PMID:7650035
- AKR1D1 (aldo-keto reductase family 1 member D1): involved in, IDA PMID:7508385; IBA
- CHST10 (carbohydrate sulfotransferase 10): involved in, IDA PMID:23269668
- CYP19A1 (cytochrome P450 family 19 subfamily A member 1): involved in, IEA
- DHRS9 (dehydrogenase/reductase 9): involved in, IDA PMID:11294878
- HSD17B10 (hydroxysteroid 17-beta dehydrogenase 10): involved in, IDA PMID:12917011; IBA
- HSD17B2 (hydroxysteroid 17-beta dehydrogenase 2): involved in, IDA PMID:11940569
- HSD17B4 (hydroxysteroid 17-beta dehydrogenase 4): involved in, IDA PMID:7487879
- HSD17B7 (hydroxysteroid 17-beta dehydrogenase 7): involved in, IDA PMID:12732193; IEA
- SHH (sonic hedgehog signaling molecule): involved in, ISS
- SRD5A1 (steroid 5 alpha-reductase 1): involved in, IEA
- SRD5A2 (steroid 5 alpha-reductase 2): involved in, IDA PMID:1944596; IEA
- UGT2B11 (UDP glucuronosyltransferase family 2 member B11): involved in, IDA PMID:9169006
- UGT2B7 (UDP glucuronosyltransferase family 2 member B7): involved in, IDA PMID:17442341; IDA PMID:9169006

Further genes annotated to more specific terms (10):
MED1, SRD5A3, HSD3B1, SPP1, HSD17B6, HSD17B12, HSD3B2, HSD17B11, CYP17A1, HSD17B3

Identifier: GO:0008209
Synonyms: androgen metabolism
Parent terms: is a steroid metabolic process; is a hormone metabolic process
Child terms with annotated genes: androgen biosynthetic process (11); androgen catabolic process (5)
